TG(15:0/18:4(6Z,9Z,12Z,15Z)/22:6(4Z,7Z,10Z,13Z,16Z,19Z))
Homo sapiens, Harmonizome dataset HMDB Metabolites of Enzymes

Link: http://www.hmdb.ca/metabolites/HMDB43683
Set type: metabolite
Association: protein-metabolite associations by manual literature curation
Measurement: association by literature curation

Genes (34):
- MOGAT2 (monoacylglycerol O-acyltransferase 2)
- LPL (lipoprotein lipase)
- PNLIPRP2 (pancreatic lipase related protein 2 (gene/pseudogene))
- CPT2 (carnitine palmitoyltransferase 2)
- MOGAT3 (monoacylglycerol O-acyltransferase 3)
- CES1 (carboxylesterase 1)
- MOGAT1 (monoacylglycerol O-acyltransferase 1)
- PLB1 (phospholipase B1)
- APOC3 (apolipoprotein C3)
- DGAT1 (diacylglycerol O-acyltransferase 1)
- CPT1B (carnitine palmitoyltransferase 1B)
- PNLIPRP1 (pancreatic lipase related protein 1)
- APOA4 (apolipoprotein A4)
- APOE (apolipoprotein E)
- APOB (apolipoprotein B)
- MGLL (monoglyceride lipase)
- APOA5 (apolipoprotein A5)
- PNLIP (pancreatic lipase)
- CPT1A (carnitine palmitoyltransferase 1A)
- CETP (cholesteryl ester transfer protein)
- LIPF (lipase F, gastric type)
- CEL (carboxyl ester lipase)
- P4HB (prolyl 4-hydroxylase subunit beta)
- DGAT2 (diacylglycerol O-acyltransferase 2)
- PNPLA4 (patatin like domain 4, phospholipase and triacylglycerol lipase)
- CD36 (CD36 molecule (CD36 blood group))
- MTTP (microsomal triglyceride transfer protein)
- SLC27A1 (solute carrier family 27 member 1)
- APOA1 (apolipoprotein A1)
- LIPC (lipase C, hepatic type)
- PNPLA3 (patatin like domain 3, 1-acylglycerol-3-phosphate O-acyltransferase)
- LIPA (lipase A, lysosomal acid type)
- LIPE (lipase E, hormone sensitive type)
- LIPG (lipase G, endothelial type)
